Organism: Homo sapiens
Source: CellMarker 2.0
Tissue: Articular Cartilage
Condition: normal

Marker genes (5):
- BIRC5 (baculoviral IAP repeat containing 5): experiment (PMID 30026257)
- CENPU (centromere protein U): experiment (PMID 30026257)
- DHFR (dihydrofolate reductase): experiment (PMID 30026257)
- STMN1 (stathmin 1): experiment (PMID 30026257)
- UNE2C: experiment (PMID 30026257)

Cell type: Cartilage Progenitor cell, Articular Cartilage
Cell Ontology: CL:0000138
Papers: Single-cell RNA-seq analysis reveals the progression of human osteoarthritis. Annals of the rheumatic diseases 2019 (PMID 30026257)
